Organism: Drosophila melanogaster
Source: Gene Ontology annotations
Aspect: molecular function
Evidence codes: IDA direct assay; IEA electronic annotation

Genes annotated directly (1):
- GstD1 (Glutathione S transferase D1): enables, IDA PMID:20417639; IEA

GO term: DDT-dehydrochlorinase activity
Catalysis of the reaction: 1,1,1-trichloro-2,2-bis(4-chlorophenyl)ethane = 1,1-dichloro-2,2-bis(4-chlorophenyl)ethylene + chloride + H+.
Identifier: GO:0018833
Synonyms: DDT dehydrochlorinase activity
Parent terms: is a carbon-halide lyase activity
